female meiosis chromosome segregation
Danio rerio, Gene Ontology annotations

The cell cycle process in which genetic material, in the form of chromosomes, is organized and then physically separated and apportioned to two or more sets during the meiotic cell cycle in a female.

Identifier: GO:0016321
Parent terms: is a meiotic chromosome segregation; part of female meiotic nuclear division
Aspect: biological process
Evidence codes: IMP mutant phenotype

Genes annotated directly (1):
- ttk (ttk protein kinase): acts upstream of or within, IMP PMID:15231734
